# Impaired Skin Barrier Function MP:0002796

Organism: Mus musculus
Source: Enrichr library MGI Mammalian Phenotype Level 4 2024
Set type: genes associated with a phenotype
Resource: http://www.informatics.jax.org/

Genes (59):
- Abca12 (ATP-binding cassette, sub-family A member 12)
- Abhd5 (abhydrolase domain containing 5)
- Acer1 (alkaline ceramidase 1)
- Alox12 (arachidonate 12-lipoxygenase)
- Alox12b (arachidonate 12-lipoxygenase, 12R type)
- Aloxe3 (arachidonate lipoxygenase 3)
- Bcl11b (B cell leukemia/lymphoma 11B)
- Casp14 (caspase 14)
- Cd44 (CD44 antigen)
- Cers3 (ceramide synthase 3)
- Chuk (conserved helix-loop-helix ubiquitous kinase)
- Cldn1 (claudin 1)
- Cyp26b1 (cytochrome P450, family 26, subfamily b, polypeptide 1)
- Cyp27b1 (cytochrome P450, family 27, subfamily b, polypeptide 1)
- CYP4F22
- Dgat2 (diacylglycerol O-acyltransferase 2)
- Elovl1 (ELOVL fatty acid elongase 1)
- Elovl3 (ELOVL fatty acid elongase 3)
- Elovl4 (ELOVL fatty acid elongase 4)
- Fabp5 (fatty acid binding protein 5, epidermal)
- Gja1 (gap junction protein, alpha 1)
- Grhl3 (grainyhead like transcription factor 3)
- Jup (junction plakoglobin)
- Kdf1 (keratinocyte differentiation factor 1)
- Klf4 (Kruppel-like transcription factor 4 (gut))
- Krt1 (keratin 1)
- Krt16 (keratin 16)
- Krt2 (keratin 2)
- Loricrin (loricrin cornified envelope precursor protein)
- Ltbp4 (latent transforming growth factor beta binding protein 4)
- Nin (ninein)
- Nsmaf (neutral sphingomyelinase (N-SMase) activation associated factor)
- Ovol1 (ovo like zinc finger 1)
- Pkp1 (plakophilin 1)
- Pnpla1 (patatin-like phospholipase domain containing 1)
- Prss8 (serine protease 8 (prostasin))
- Ptges3 (prostaglandin E synthase 3)
- Rarg (retinoic acid receptor, gamma)
- Rassf9 (Ras association (RalGDS/AF-6) domain family (N-terminal) member 9)
- Dsc1 (desmocollin 1)
- Ripk4 (receptor-interacting serine-threonine kinase 4)
- Robo4 (roundabout guidance receptor 4)
- Sav1 (salvador family WW domain containing 1)
- Sbsn (suprabasin)
- Scd1 (stearoyl-Coenzyme A desaturase 1)
- Sdr9c7 (4short chain dehydrogenase/reductase family 9C, member 7)
- Sfn (stratifin)
- Sgpp1 (sphingosine-1-phosphate phosphatase 1)
- Slc27a4 (solute carrier family 27 (fatty acid transporter), member 4)
- Slurp1 (secreted Ly6/Plaur domain containing 1)
- Spink5 (serine peptidase inhibitor, Kazal type 5)
- St14 (suppression of tumorigenicity 14 (colon carcinoma))
- Tgm1 (transglutaminase 1, K polypeptide)
- Tgm3 (transglutaminase 3, E polypeptide)
- Tmem79 (transmembrane protein 79)
- Tmprss13 (transmembrane protease, serine 13)
- Tnfrsf1a (tumor necrosis factor receptor superfamily, member 1a)
- TP63
- Zfp750 (zinc finger protein 750)
